Organism: Homo sapiens
Source: Harmonizome dataset Phosphosite Textmining Biological Term Annotations
Set type: biological term
Association: protein-biological term associations by occurrence of biological term in abstracts of publications describing phosphosite on protein
Measurement: association by text-mining

Genes (84):
LRP1, BAD, DPYSL3, PDE3A, CTBP2, SRC, TRAF1, ETS2, KDR, MAZ, SGK3, VAMP7, MAP2K4, PCBP1, CREB1, BLVRA, FOXO1, CNGB1, FOXO3, HTT, AKT1, PRKG2, IRS1, MAPK8, SHC1,
SGK1, SREBF2, STAT1, AKT2, STAT3, MAPK3, ARFIP2, WAS, SKI, CTNNB1, SGK2, ARRB1, METTL1, ERBB2, NHERF1, DPYSL2, MME, CTBP1, TBC1D4, DDR1, JUN, GSK3B, SREBF1, CSF1R, NR5A1,
TP53, MAPK14, AKT3, AR, DAPP1, GSK3A, PRKCZ, EGFR, ESR1, NFE2L1, CAV2, FAF1, RET, EEF2K, IGF1R, USF1, STAT2, FLT1, CARHSP1, RPS6KB1, HSF1, NOS3, RBL2, MET, CDK7,
MDM2, BIRC5, MAPK1, TEAD4, GRIN1, PTEN, PDPK1, CYCS, CNGA1

Gene set: factor-1
